# diacylglycerol-dependent serine/threonine kinase activity

Organism: Xenopus laevis
Source: Gene Ontology annotations
Aspect: molecular function
Evidence codes: IEA electronic annotation

Catalysis of the reaction: ATP + a protein = ADP + a phosphoprotein. This reaction requires diacylglycerol.

Genes annotated directly: enables, IEA (21):
prkcg.L, prkch.L, prkcb.S, pkn2.L, prkcz.S, prkcg.S, pkn2.S, prkci.L, prkcb.L, prkd3.L, pkn3.L, pkn1.L, prkca.L, prkcd.S, prkd1.S, pkn3.S, prkd1.L, prkcd.L, prkca.S, prkcz.L, prkci.S

Identifier: GO:0004697
Synonyms: diacylglycerol-activated phospholipid-dependent PKC activity; diacylglycerol-activated phospholipid-dependent protein kinase C activity; PKC activity
Parent terms: is a protein serine/threonine kinase activity
